signal transduction in response to DNA damage
Danio rerio, Gene Ontology annotations

A cascade of processes induced by the detection of DNA damage within a cell.

Identifier: GO:0042770
Synonyms: DNA damage response, signal transduction; response to DNA damage stimulus by intracellular signaling cascade
Parent terms: is a DNA damage response; is a intracellular signal transduction
Child terms with annotated genes: DNA damage checkpoint signaling (28); DNA damage response, signal transduction by p53 class mediator (6); DNA damage response, signal transduction resulting in transcription (1)
Aspect: biological process
Evidence codes: ISS sequence or structural similarity

Genes annotated directly (1):
- cep63 (centrosomal protein 63): involved in, ISS

Further genes annotated to more specific terms (33):
- abraxas1 (abraxas 1, BRCA1 A complex subunit)
- atm (ATM serine/threonine kinase)
- atr (ATR checkpoint kinase)
- atrip (ATR interacting protein)
- babam1 (BRISC and BRCA1 A complex member 1)
- babam2 (BRISC and BRCA1 A complex member 2)
- batf (basic leucine zipper ATF-like transcription factor)
- ccnd1 (cyclin D1)
- chek1 (checkpoint kinase 1)
- chek2 (checkpoint kinase 2)
- dtl (denticleless E3 ubiquitin protein ligase adapter)
- e2f7 (E2F transcription factor 7)
- eif2ak4 (eukaryotic translation initiation factor 2 alpha kinase 4)
- mad2l2 (mitotic arrest deficient 2 like 2)
- mre11a (MRE11 homolog A, double strand break repair nuclease)
- mrnip (MRN complex interacting protein)
- mus81 (MUS81 structure-specific endonuclease subunit)
- nbn (nibrin)
- rad17 (RAD17 checkpoint clamp loader component)
- rad9a (RAD9 checkpoint clamp component A)
- rad9b (RAD9 checkpoint clamp component B)
- rhno1 (RAD9-HUS1-RAD1 interacting nuclear orphan 1)
- rps6kal (ribosomal protein S6 kinase a, like)
- si:dkey-29h14.10 (si:dkey-29h14.10)
- ticrr (TopBP1-interacting, checkpoint, and replication regulator)
- tipin (timeless interacting protein)
- topbp1 (DNA topoisomerase II binding protein 1)
- tp53 (tumor protein p53)
- tp53bp1 (tumor protein p53 binding protein, 1)
- ufl1 (UFM1-specific ligase 1)
- usp10 (ubiquitin specific peptidase 10)
- usp28 (ubiquitin specific peptidase 28)
- waca (WW domain containing adaptor with coiled-coil a)
